Organism: Xenopus tropicalis
Source: Gene Ontology annotations
Aspect: biological process
Evidence codes: IBA biological aspect of ancestor; IEA electronic annotation

Genes annotated directly (1):
- agrp (agouti related neuropeptide): involved in, IBA

Genes annotated directly: acts upstream of or within, IEA (6):
- MGC145330 (uncharacterized protein MGC145330)
- cartpt (CART prepropeptide)
- LOC116406646 (cocaine- and amphetamine-regulated transcript protein-like)
- LOC100492550 (cocaine- and amphetamine-regulated transcript protein)
- LOC116406645 (cocaine- and amphetamine-regulated transcript protein-like)
- cartptl (CART prepropeptide like)

GO term: adult feeding behavior
Feeding behavior in a fully developed and mature organism.
Identifier: GO:0008343
Synonyms: adult feeding behaviour
Parent terms: is a feeding behavior; is a adult behavior
